Organism: Homo sapiens
Source: Alliance of Genome Resources disease annotations
Evidence codes: IAGP association of genotype and phenotype

Associated genes (1):
- NOG (noggin): implicated, IAGP PMID:10080184; IAGP PMID:24326127; IAGP PMID:11846737

Further genes annotated to more specific terms (1):
GDF5

Disease: proximal symphalangism
A syndrome that is characterized by ankylosis of the proximal interphalangeal joints, carpal and tarsal bone fusion, and conductive deafness.
Identifier: DOID:0050788
Synonyms: Cushing's symphalangism; Cushing symphalangism; hereditary absence of proximal interphalangeal joints; hereditary absence of the proximal interphalangeal joints; Strasburger-Hawkins-Eldridge-Hargrave-McKusick syndrome; Strasburger-Hawkins-Eldridge syndrome
Parent terms: is a autosomal dominant disease; is a bone disease; is a syndrome; is a arthropathy
Child terms with annotated genes: proximal symphalangism 1 (1); proximal symphalangism 2 (1)
